# regulation of histone phosphorylation

Organism: Homo sapiens
Source: Harmonizome dataset GO Biological Process Annotations
Set type: biological process
Association: gene-biological process associations from curated gene annotations
Measurement: association by literature curation

Any process that modulates the frequency, rate or extent of the addition of one or more phosphate groups to a histone protein. (Gene Ontology, GO_0033127)

Genes (9):
- MAPK3 (mitogen-activated protein kinase 3)
- MACROH2A1 (macroH2A.1 histone)
- UBE2B (ubiquitin conjugating enzyme E2 B)
- RPS6KA4 (ribosomal protein S6 kinase A4)
- IL1B (interleukin 1 beta)
- CCNB1 (cyclin B1)
- TWIST1 (twist family bHLH transcription factor 1)
- RPS6KA5 (ribosomal protein S6 kinase A5)
- CDK9 (cyclin dependent kinase 9)

Link: http://amigo.geneontology.org/amigo/term/GO:0033127
